# increased embryonic tissue cell apoptosis

Organism: Mus musculus
Source: Mouse Genome Informatics, Mammalian Phenotype annotations of single-gene genotypes

increase in the timing or the number of cells in embryonic tissue undergoing programmed cell death

Genes whose perturbation gives this phenotype (106):
- Ubr2 (ubiquitin protein ligase E3 component n-recognin 2): Ubr2<tm1Ytkw>/Ubr2<tm1Ytkw> PMID:14585983
- Eloa (elongin A): Eloa<tm1Aso>/Eloa<tm1Aso> PMID:17170753
- Brd2 (bromodomain containing 2): Brd2<Gt(RRE050)Byg>/Brd2<Gt(RRE050)Byg> PMID:19301389
- Vegfa (vascular endothelial growth factor A): Vegfa<tm1Gne>/Vegfa<+> PMID:8602242
- Stip1 (stress-induced phosphoprotein 1): Stip1<tm1.2Mamp>/Stip1<tm1.2Mamp> PMID:23729591
- Slk (STE20-like kinase): Slk<Gt(BC0415)Wtsi>/Slk<Gt(BC0415)Wtsi> PMID:24868594
- Foxi3 (forkhead box I3): Foxi3<tm1.2Akg>/Foxi3<tm1.2Akg> PMID:26550799
- Gng5 (G protein subunit gamma 5): Gng5<tm1.1Rbs>/Gng5<tm1.1Rbs> PMID:24599258
- Gadd45gip1 (growth arrest and DNA-damage-inducible, gamma interacting protein 1): Gadd45gip1<tm1Kong>/Gadd45gip1<tm1Kong> PMID:18200042
- Ctcf (CCCTC-binding factor): Ctcf<tm1.1Gfili>/Ctcf<tm1.1Gfili> PMID:22532833
- Cpap (centrosome assembly and centriole elongation protein): Cpap<tm1a(EUCOMM)Wtsi>/Cpap<tm1a(EUCOMM)Wtsi> PMID:23166506; Cpap<tm1d(EUCOMM)Wtsi>/Cpap<tm1d(EUCOMM)Wtsi> PMID:24706806
- Thoc1 (THO complex 1): Thoc1<tm1Dwg>/Thoc1<tm1Dwg> PMID:16705185
- Raf1 (Raf1 proto-oncogene, serine/threonine kinase): Raf1<tm3Ulb>/Raf1<tm3Ulb> PMID:18922468
- Adar (adenosine deaminase, RNA-specific): Adar<tm1.1Knk>/Adar<tm1.1Knk> PMID:14613934
- Rnaseh1 (ribonuclease H1): Rnaseh1<tm1Crh>/Rnaseh1<tm1Crh> PMID:12667461
- Setd5 (SET domain containing 5): Setd5<tm1.1Mgn>/Setd5<tm1.1Mgn> PMID:27864380
- Suz12 (SUZ12 polycomb repressive complex 2 subunit): Suz12<Gt(Betageo)1Khe>/Suz12<Gt(Betageo)1Khe> PMID:15385962
- Cops5 (COP9 signalosome subunit 5): Cops5<tm1Fxc>/Cops5<tm1Fxc> PMID:20802511
- Wdr4 (WD repeat domain 4): Wdr4<tm1.1Hsi>/Wdr4<tm1.1Hsi> PMID:26751069
- Fxn (frataxin): Fxn<tm1Mkn>/Fxn<tm1Mkn> PMID:10767347
- Nabp2 (nucleic acid binding protein 2): Nabp2<tm1.2Nfel>/Nabp2<tm1.2Nfel> PMID:22940690
- Dnaaf2 (dynein, axonemal assembly factor 2): Dnaaf2<tm1.1(KOMP)Vlcg>/Dnaaf2<tm1.1(KOMP)Vlcg> PMID:31107948
- Aifm1 (apoptosis-inducing factor, mitochondrion-associated 1): Aifm1<tm2.1Pngr>/Y PMID:16788063; Aifm1<tm2.1Pngr>/Aifm1<tm2.1Pngr> PMID:16788063
- Dhx9 (DExH-box helicase 9): Dhx9<tm1Ehl>/Dhx9<tm1Ehl> PMID:9811865
- Gclc (glutamate-cysteine ligase, catalytic subunit): Gclc<tm1Mwl>/Gclc<tm1Mwl> PMID:10805773
- Ccdc93 (coiled-coil domain containing 93): Ccdc93<em1(IMPC)J>/Ccdc93<em1(IMPC)J>
- Tsc1 (TSC complex subunit 1): Tsc1<tm1Chdl>/Tsc1<tm1Chdl> PMID:21321084
- Hus1 (HUS1 checkpoint clamp component): Hus1<tm1Led>/Hus1<tm1Led> PMID:10921903; Hus1<tm1.1Rsw>/Hus1<tm1.1Rsw> PMID:15919177; Hus1<tm1Led>/Hus1<tm1Led> PMID:15919177
- Mis18a (MIS18 kinetochore protein A): Mis18a<tm1.2Kiik>/Mis18a<tm1.2Kiik> PMID:22516971
- Xrcc2 (X-ray repair complementing 2): Xrcc2<tm1Jtk>/Xrcc2<tm1Jtk> PMID:11118202
- Aurkb (aurora kinase B): Aurkb<tm1.2Mama>/Aurkb<tm2.2Mama> PMID:21613325
- Kat7 (K(lysine) acetyltransferase 7): Kat7<tm1.2Avo>/Kat7<tm1.2Avo> PMID:21149574
- Cdk7 (cyclin dependent kinase 7): Cdk7<Gt(D032B11)Wrst>/Cdk7<Gt(D032B11)Wrst> PMID:22505032
- Ptpmt1 (protein tyrosine phosphatase, mitochondrial 1): Ptpmt1<tm1Ckq>/Ptpmt1<tm1Ckq> PMID:21986498
- Txn2 (thioredoxin 2): Txn2<Gt(OST69169)Lex>/Txn2<Gt(OST69169)Lex> PMID:12529397
- Dad1 (defender against cell death 1): Dad1<tm1Brw>/Dad1<+> PMID:10748466; Dad1<tm1Wnt>/Dad1<tm1Wnt> PMID:10720432
- Traip (TRAF-interacting protein): Traip<tm1Jarh>/Traip<tm1Jarh> PMID:17927961
- Gdi2 (GDP dissociation inhibitor 2): Gdi2<Gt(S1-11F1)Sor>/Gdi2<Gt(S1-11F1)Sor> PMID:35689892
- Meis2 (Meis homeobox 2): Meis2<tm1.2Zkoz>/Meis2<tm1.2Zkoz> PMID:26545946
- Zfp949 (zinc finger protein 949): Zfp949<tm1Htno>/Zfp949<tm1Htno> PMID:27196371
- Etv2 (ets variant 2): Etv2<tm1Dlim>/Etv2<tm1Dlim> PMID:18462699
- Htt (huntingtin): Htt<tm1Szi>/Htt<tm1Szi> PMID:7550343
- Prickle1 (prickle planar cell polarity protein 1): Prickle1<tm1Nue>/Prickle1<tm1Nue> PMID:19706528
- Pold1 (polymerase (DNA directed), delta 1, catalytic subunit): Pold1<tyrn>/Pold1<tyrn> PMID:35876795
- Daxx (Fas death domain-associated protein): Daxx<tm1Led>/Daxx<tm1Led> PMID:10444590
- Hnf4a (hepatic nuclear factor 4, alpha): Hnf4a<tm1Dnl>/Hnf4a<tm1Dnl> PMID:9825865
- Topbp1 (topoisomerase (DNA) II binding protein 1): Topbp1<tm1.2Dsh>/Topbp1<tm1.2Dsh> PMID:21149450
- Rnf7 (ring finger protein 7): Rnf7<Gt(XE423)Byg>/Rnf7<Gt(XE423)Byg> PMID:22118770
- Paxip1 (PAX interacting (with transcription-activation domain) protein 1): Paxip1<tm1Gdr>/Paxip1<tm1Gdr> PMID:12588986
- Tpt1 (tumor protein, translationally-controlled 1): Tpt1<tm1.1Atel>/Tpt1<tm1.1Atel> PMID:18274553
- Zc3h4 (zinc finger CCCH-type containing 4): Zc3h4<em1(IMPC)Mbp>/Zc3h4<em1(IMPC)Mbp> PMID:33246328
- Becn1 (beclin 1, autophagy related): Becn1<tm1Htz>/Becn1<tm1Htz> PMID:14657337
- Dot1l (DOT1 like histone lysine methyltransferase): Dot1l<tm1.1Tche>/Dot1l<tm1.1Tche> PMID:18787701
- Noc4l (NOC4 like): Noc4l<tm1.1Nju>/Noc4l<tm1.1Nju> PMID:28012024
- Mapk14 (mitogen-activated protein kinase 14): Mapk14<tm1Nbr>/Mapk14<tm1Nbr> PMID:10949032
- Mad2l1 (MAD2 mitotic arrest deficient-like 1): Mad2l1<tm1Sorg>/Mad2l1<tm1Sorg> PMID:10892650
- Usp17lc (ubiquitin specific peptidase 17-like C): Usp17lc<tm1Khb>/Usp17lc<tm1Khb> PMID:22984479
- Rbbp4 (retinoblastoma binding protein 4, chromatin remodeling factor): Rbbp4<em1(IMPC)Mbp>/Rbbp4<em1(IMPC)Mbp> PMID:32285100
- Fbxl5 (F-box and leucine-rich repeat protein 5): Fbxl5<tm1Kei>/Fbxl5<tm1Kei> PMID:21907140
- Clpp (caseinolytic mitochondrial matrix peptidase proteolytic subunit): Clpp<Gt(IST13563G11)Tigm>/Clpp<Gt(IST13563G11)Tigm> PMID:23851121
- Lama1 (laminin, alpha 1): Lama1<tm1.1Olf>/Lama1<tm1.1Olf> PMID:16100707
- Mga (MAX gene associated): Mga<Gt(E153E01)Wrst>/Mga<Gt(E153E01)Wrst> PMID:25516968
- Spint1 (serine protease inhibitor, Kunitz type 1): Spint1<tm1Hk>/Spint1<tm1Hk> PMID:15964823
- Slc8a1 (solute carrier family 8 (sodium/calcium exchanger), member 1): Slc8a1<tm1Sjc>/Slc8a1<tm1Sjc> PMID:11344090
- Cdc20 (cell division cycle 20): Cdc20<tm1.1Pzg>/Cdc20<tm1.1Pzg> PMID:19528295
- Ubr5 (ubiquitin protein ligase E3 component n-recognin 5): Ubr5<tm1Ckww>/Ubr5<tm1Ckww> PMID:15282321
- Mpi (mannose phosphate isomerase): Mpi<Gt(OST90588)Lex>/Mpi<Gt(OST90588)Lex> PMID:16339137
- Srrt (serrate RNA effector molecule homolog (Arabidopsis)): Srrt<tm1Bfk>/Srrt<tm1Bfk> PMID:18086880
- Bub1b (BUB1B, mitotic checkpoint serine/threonine kinase): Bub1b<Gt(neo-btk)1Dai>/Bub1b<Gt(neo-btk)1Dai> PMID:14576056
- Rest (RE1-silencing transcription factor): Rest<tm1And>/Rest<tm1And> PMID:9771705
- Polb (polymerase (DNA directed), beta): Polb<tm1.1Jbsw>/Polb<tm1.1Jbsw> PMID:22493258
- Thoc6 (THO complex 6): Thoc6<em1Schaf>/Thoc6<em1Schaf> PMID:38388531
- Hif1a (hypoxia inducible factor 1, alpha subunit): Hif1a<tm1Rsjo>/Hif1a<tm1Rsjo> PMID:9606183; Hif1a<tm2Rsjo>/Hif1a<tm2Rsjo> PMID:9606183
- Hand2 (heart and neural crest derivatives expressed 2): Hand2<tm1.2Zllr>/Hand2<tm1.2Zllr> PMID:20386744
- Rheb (Ras homolog enriched in brain): Rheb<tm1.1Yelg>/Rheb<tm1.1Yelg> PMID:21321084
- Dnmt1 (DNA methyltransferase 1): Dnmt1<tm1Jae>/Dnmt1<tm1Jae> PMID:1606615
- Terc (telomerase RNA component): Terc<tm1Rdp>/Terc<tm1Rdp> PMID:10064584
- Notch2 (notch 2): Notch2<tm1Yha>/Notch2<tm1Yha> PMID:10393120
- Mdm4 (MDM4 regulator of p53): Mdm4<tm1Zmy>/Mdm4<tm1Zmy> PMID:21730163
- Usp36 (ubiquitin specific peptidase 36): Usp36<Gt(EUCE00141e03)Hmgu>/Usp36<Gt(EUCE00141e03)Hmgu> PMID:29273634
- Smg1 (SMG1 nonsense mediated mRNA decay associated PI3K related kinase): Smg1<Gt(RRT449)Byg>/Smg1<Gt(RRT449)Byg> PMID:20566848
- Ttn (titin): Ttn<tm1.1Her>/Ttn<tm1.1Her> PMID:16702235
- Borcs6 (BLOC-1 related complex subunit 6): Borcs6<tm1.1(KOMP)Vlcg>/Borcs6<tm1.1(KOMP)Vlcg> PMID:35726782
- Polr1d (polymerase (RNA) I polypeptide D): Polr1d<em1(IMPC)J>/Polr1d<em1(IMPC)J> PMID:33022126
- Rbx1 (ring-box 1): Rbx1<Gt(XB674)Byg>/Rbx1<Gt(XB674)Byg> PMID:19325126
- Creld1 (cysteine-rich with EGF-like domains 1): Creld1<tm1.1Chlm>/Creld1<tm1.1Chlm> PMID:25328912
- Tjp1 (tight junction protein 1): Tjp1<tm1Sats>/Tjp1<tm1Sats> PMID:18353970
- Kat2a (K(lysine) acetyltransferase 2A): Kat2a<tm2Roth>/Kat2a<tm2Roth> PMID:17325035
- Npm1 (nucleophosmin 1): Npm1<tm1Ppp>/Npm1<tm1Ppp> PMID:16007073
- Chek1 (checkpoint kinase 1): Chek1<tm1Sje>/Chek1<tm1Sje> PMID:10859164
- Ddx11 (DEAD/H box helicase 11): Ddx11<tm1Jiml>/Ddx11<tm1Jiml> PMID:17611414; Ddx11<cetus>/Ddx11<cetus> PMID:22678773
- Ercc6l (excision repair cross-complementing rodent repair deficiency complementation group 6 like): Ercc6l<tm1.2Ajlc>/Y PMID:30232008
- Cdk11b (cyclin dependent kinase 11B): Cdk11b<tm1Vjk>/Cdk11b<tm1Vjk> PMID:15060143
- Foxa2 (forkhead box A2): Foxa2<tm1Jrt>/Foxa2<tm1Jrt> PMID:9825865
- Pole4 (polymerase (DNA-directed), epsilon 4 (p12 subunit)): Pole4<tm1(KOMP)Vlcg>/Pole4<tm1(KOMP)Vlcg> PMID:29754823
- Cep135 (centrosomal protein 135): Cep135<em2Mama>/Cep135<em2Mama> PMID:34237032
- Amn (amnionless): Amn<amn>/Amn<amn> PMID:9825865
- G6pdx (glucose-6-phosphate dehydrogenase X-linked): G6pdx<tm1Luz>/Y PMID:12169625; G6pdx<tm1Luz>/G6pdx<+> PMID:12169625
- Rbm24 (RNA binding motif protein 24): Rbm24<tm1.1Xch>/Rbm24<tm1.1Xch> PMID:29358667
- Cul4b (cullin 4B): Cul4b<tm1.1Yxg>/Y PMID:22606329
- Immt (inner membrane protein, mitochondrial): Immt<Gt(AW0256)Wtsi>/Immt<Gt(AW0256)Wtsi> PMID:36974636
- Tjp2 (tight junction protein 2): Tjp2<tm1Whun>/Tjp2<tm1Whun> PMID:18172007
- Lemd3 (LEM domain containing 3): Lemd3<Gt(XST167)Byg>/Lemd3<Gt(XST167)Byg> PMID:16943282
- Mcm10 (minichromosome maintenance 10 replication initiation factor): Mcm10<tm1Hlee>/Mcm10<tm1Hlee> PMID:21693137
- Rev3l (REV3 like, DNA directed polymerase zeta catalytic subunit): Rev3l<tm1Kaji>/Rev3l<tm1Kaji> PMID:11260255
- Gata6 (GATA binding protein 6): Gata6<tm1Msp>/Gata6<tm1Msp> PMID:9832509

Further genes annotated to more specific terms (38):
- Amer1 (APC membrane recruitment 1)
- Apex1 (apurinic/apyrimidinic endonuclease 1)
- Arb2a (ARB2 cotranscriptional regulator A)
- Atp2c1 (ATPase, Ca++-sequestering)
- Bcl2 (B cell leukemia/lymphoma 2)
- Bmp4 (bone morphogenetic protein 4)
- Bmpr1a (bone morphogenetic protein receptor, type 1A)
- Cdh4 (cadherin 4)
- Chd1 (chromodomain helicase DNA binding protein 1)
- Chd8 (chromodomain helicase DNA binding protein 8)
- Ctnnbip1 (catenin beta interacting protein 1)
- Dido1 (death inducer-obliterator 1)
- Efnb2 (ephrin B2)
- Emx2 (empty spiracles homeobox 2)
- Exosc1 (exosome component 1)
- Eya1 (EYA transcriptional coactivator and phosphatase 1)
- Fktn (fukutin)
- Fn1 (fibronectin 1)
- Fras1 (Fraser extracellular matrix complex subunit 1)
- Gins4 (GINS complex subunit 4)
- Grem1 (gremlin 1, DAN family BMP antagonist)
- Ilk (integrin linked kinase)
- Kdm2a (lysine (K)-specific demethylase 2A)
- Kdm2b (lysine (K)-specific demethylase 2B)
- Msgn1 (mesogenin 1)
- Nedd4 (neural precursor cell expressed, developmentally down-regulated 4)
- Osr1 (odd-skipped related transcription factor 1)
- Ovol2 (ovo like zinc finger 2)
- Prtg (protogenin)
- Rad51 (RAD51 recombinase)
- Ret (ret proto-oncogene)
- Sall1 (spalt like transcription factor 1)
- Sox10 (SRY (sex determining region Y)-box 10)
- Ugcg (UDP-glucose ceramide glucosyltransferase)
- Vps41 (VPS41 HOPS complex subunit)
- Wee1 (WEE 1 homolog 1 (S. pombe))
- Wt1 (WT1 transcription factor)
- Zic2 (zinc finger protein of the cerebellum 2)

Identifier: MP:0013504
Synonyms: increased embryo apoptosis; increased embryo tissue cell apoptosis
Parent terms: is a increased apoptosis; is a abnormal embryonic tissue cell apoptosis
Child terms with annotated genes: increased ectoderm apoptosis (7); increased embryonic epiblast cell apoptosis (11); increased metanephric mesenchyme apoptosis (14); increased tail bud apoptosis (3); increased inner cell mass apoptosis (3); increased neural crest cell apoptosis (8); increased head mesenchyme apoptosis (2)
